Disease: atelosteogenesis
Species: Caenorhabditis elegans
Database: Alliance of Genome Resources disease annotations
Description: An osteochondrodysplasia that is characterized by specific patterns of aplasia/hypoplasia of humeri, femora, spine in newborns.
Identifier: DOID:0050648
Parent terms: is a spinal disease; is a osteochondrodysplasia
Evidence codes: IEA electronic annotation

Associated genes (5):
- fln-1 (Calponin-homology (CH) domain-containing protein;FiLamiN (actin binding protein) homolog): implicated via orthology, IEA based on FLNB (Hsa)
- sulp-2 (STAS domain-containing protein): implicated via orthology, IEA based on SLC26A2 (Hsa)
- sulp-4 (STAS domain-containing protein): implicated via orthology, IEA based on SLC26A2 (Hsa)
- sulp-3 (Sulfate permease family protein 3): implicated via orthology, IEA based on SLC26A2 (Hsa)
- sulp-5 (STAS domain-containing protein): implicated via orthology, IEA based on SLC26A2 (Hsa)
